# 1-phosphatidylinositol-4-phosphate 5-kinase activity

Organism: Homo sapiens
Source: Harmonizome dataset GO Molecular Function Annotations 2023
Set type: molecular function
Association: gene-molecular function associations from curated gene annotations
Measurement: association by literature curation

Catalysis of the reaction: 1-phosphatidyl-1D-myo-inositol 4-phosphate + ATP = 1-phosphatidyl-1D-myo-inositol 4,5-bisphosphate + ADP + 2 H(+). (Gene Ontology, GO_0016308)

Genes (7):
- PIKFYVE (phosphoinositide kinase, FYVE-type zinc finger containing)
- PIP4K2A (phosphatidylinositol-5-phosphate 4-kinase type 2 alpha)
- PIP4K2B (phosphatidylinositol-5-phosphate 4-kinase type 2 beta)
- PIP4K2C (phosphatidylinositol-5-phosphate 4-kinase type 2 gamma)
- PIP5K1A (phosphatidylinositol-4-phosphate 5-kinase type 1 alpha)
- PIP5K1B (phosphatidylinositol-4-phosphate 5-kinase type 1 beta)
- PIP5K1C (phosphatidylinositol-4-phosphate 5-kinase type 1 gamma)

Link: http://amigo.geneontology.org/amigo/term/GO:0016308
